Organism: Homo sapiens
Source: DisGeNET, all sources
Class: Neoplastic Process

Score 0.3 or more (4):
- TP53 (tumor protein p53)
- FGFR3 (fibroblast growth factor receptor 3)
- KRAS (KRas proto-oncogene, GTPase)
- HRAS (HRas proto-oncogene, GTPase)

Score 0.1 to 0.3 (50):
- AKT1 (AKT serine/threonine kinase 1)
- CCND1 (cyclin D1)
- BCL2 (BCL2 apoptosis regulator)
- CASP3 (caspase 3)
- CDKN2A (cyclin dependent kinase inhibitor 2A)
- CTLA4 (cytotoxic T-lymphocyte associated protein 4)
- CTNNB1 (catenin beta 1)
- CYP1A1 (cytochrome P450 family 1 subfamily A member 1)
- EGFR (epidermal growth factor receptor)
- ERBB2 (erb-b2 receptor tyrosine kinase 2)
- ESR1 (estrogen receptor 1)
- EZH2 (enhancer of zeste 2 polycomb repressive complex 2 subunit)
- FHIT (fragile histidine triad diadenosine triphosphatase)
- FOXM1 (forkhead box M1)
- GSTM1 (glutathione S-transferase mu 1)
- GSTT1 (glutathione S-transferase theta 1)
- HIF1A (hypoxia inducible factor 1 subunit alpha)
- HLA-DQB1 (major histocompatibility complex, class II, DQ beta 1)
- HLA-DRB1 (major histocompatibility complex, class II, DR beta 1)
- IL6 (interleukin 6)
- IL10 (interleukin 10)
- MDM2 (MDM2 proto-oncogene)
- MMP2 (matrix metallopeptidase 2)
- MMP9 (matrix metallopeptidase 9)
- MTHFR (methylenetetrahydrofolate reductase)
- PIK3CA (phosphatidylinositol-4,5-bisphosphate 3-kinase catalytic subunit alpha)
- PIK3CB (phosphatidylinositol-4,5-bisphosphate 3-kinase catalytic subunit beta)
- PIK3CD (phosphatidylinositol-4,5-bisphosphate 3-kinase catalytic subunit delta)
- PIK3CG (phosphatidylinositol-4,5-bisphosphate 3-kinase catalytic subunit gamma)
- PTEN (phosphatase and tensin homolog)
- PTGS2 (prostaglandin-endoperoxide synthase 2)
- STAT3 (signal transducer and activator of transcription 3)
- TERT (telomerase reverse transcriptase)
- TGFB1 (transforming growth factor beta 1)
- TLR4 (toll like receptor 4)
- TNF (tumor necrosis factor)
- VEGFA (vascular endothelial growth factor A)
- VEGFC (vascular endothelial growth factor C)
- XRCC1 (X-ray repair cross complementing 1)
- SMUG1 (single-strand-selective monofunctional uracil-DNA glycosylase 1)
- CADM1 (cell adhesion molecule 1)
- CD274 (CD274 molecule)
- TLR9 (toll like receptor 9)
- PDXP (pyridoxal phosphatase)
- RBM45 (RNA binding motif protein 45)
- MALAT1 (metastasis associated lung adenocarcinoma transcript 1)
- MIR21 (microRNA 21)
- MIR34A (microRNA 34a)
- HOTAIR (HOX transcript antisense RNA)
- H3P10 (H3 histone pseudogene 10)

Score below 0.1, mostly text-mined (1663):
HLA-DPB1 IFNG IL1B IL1RN PAX1 MEG3 MTDH MIR126 FAS BMI1 HLA-A MAPK1 CXCL12 STK11 TP73 VIM SOCS1 CCNA1 HPGDS FOXP3 MIR143 MIR155 MIR214 PARP1 CCK
CDKN1A EGF HLA-B MT-CO2 NOTCH1 PVT1 UBE3A GAS5 NEAT1 MACC1 MIR145 MIR146A MIR195 MIR375 MTCO2P12 ATM DNMT1 EPHB2 IGF1 CXCL8 IL17A KRT19 MAL PCNA RELA
SIX1 SP1 SYT1 RASSF1 GORASP1 WNK1 MIR205 MIR424 CASP8 CDKN3 COL11A2 E2F1 FGF2 IGF1R IL1A LGALS1 TACSTD2 NFE2L2 MAPK3 SPP1 TAP2 ZEB1 EZR TNFSF10 SIRT1
ARHGAP24 SLCO6A1 TAFA4 GSTK1 MIR182 MIR20A MIR203A CCR2 COMMD3-BMI1 FASLG KLF5 CD28 CD44 CDH1 CHEK1 DAPK1 EIF4E FOXO1 MTOR GABPA GATA3 GSTP1 HGF HMGB1 HSPA4
IFI27 IL2 IRF1 LGALS3 LTA SMAD4 MMP1 MMP7 MMP14 MYC NT5E PGR PRL PSMD9 RAD51 ST6GAL1 SKP2 SLC2A1 SOX2 SOX9 TERC TIMP2 TP53BP1 XRCC3 TP63
ZEB2 ZNRD2 SPAG5 DCTN6 HPSE TMED7 IL17D TUG1 CIP2A VTCN1 BRIP1 IL17F TWIST2 IL27 TICAM2 MIR107 MIR140 MIR142 MIR144 MIR200B MIR206 MIR22 MIR23B MIR27B MIR29A
MIR31 MIR93 MIR326 MIR361 MIR497 CRNDE CDKN2B-AS1 TMED7-TICAM2 H3P23 ACTN4 JAG1 AMH AMHR2 STS BDNF CALCR CALR CAT CDK1 CDK4 CDK5 CISH CCR5 DNMT3A DNMT3B
EGR1 ELK1 ERBB3 ERCC1 ESR2 F2RL1 F3 EFEMP1 FGFR2 FN1 FOLR1 FOS FPR1 G6PD GJB1 GLI3 HLA-DQA1 HLA-G HMGA1 IGF2 IL12B JAK2 JUN CD82 KDR
KRT17 SMAD3 MBL2 MET MPO MRC1 MTR MTRR MUC1 MYBL2 NUCLEOLIN NFKB1 PEBP1 SERPINE1 PDCD1 ABCB1 PIN1 PKM PLAU POU5F1 PPARG RAC1 RARB RBBP4 RRM2
CCL2 ST3GAL4 PMEL STIL SLC9A1 SLN SOX1 TAP1 TCF3 THBS2 TLR2 HSP90B1 NSD2 CXCR4 HMGA2 LGR5 SOCS3 KLF4 KL NHERF1 YAP1 UBE2C TMC6 KLRK1 TPX2
SEC14L2 SETD2 PYCARD STOML2 LAPTM4B DIABLO SLC12A9 SEMA6A MRPL36 RUBCNL CD276 MUC16 TMC8 MIR10A MIR124-2 MIR125A MIR130A MIR132 MIR139 MIR148A MIR149 MIR15A MIR17 MIR18A MIR183
MIR211 MIR221 MIR27A MIR34B MIR337 MIR378A MIR433 MIR494 MIR506 POU5F1P3 POU5F1P4 UCA1 MIR940 MICA KLRC4-KLRK1 BLACAT1 NCK1-DT NAT2 ACP3 ACTB ADCYAP1 ALB ALDH1A1 ALPP ANGPT1
ANGPT2 ANXA1 APEX1 XIAP APRT AR ATF1 AXL BRCA1 BSG C1QBP CA9 CA12 CCNB1 CD34 CD36 CD40 CD47 CDC42 CDH13 CDK6 CDKN1B CEBPD CFTR CHI3L1
COMT CRK CRKL CRP MAPK14 CYP2D6 CYP2E1 CD55 TIMM8A DHCR24 NQO1 ATN1 EIF4G2 EPHA3 FANCD2 PTK2B FEN1 FGFR4 FOXC1 FOXC2 FLNB FOSB FUS GLI1 GPER1
GSK3B SERPIND1 HK2 HLA-DOA HOXA1 HOXA9 HSPA5 HTC2 ICAM3 IFNA1 IFNA13 IGFBP3 CCN1 IL4 IL12A IL18 IDO1 ITGA6 JUNB JUND KCNH1 KNG1 STMN1 LCN2 LGALS9
LMX1A EPCAM SMAD2 SMAD7 MCL1 MCM2 MCM4 CD46 MDK MFAP1 MGMT MLH1 MMP13 MSI1 MUC4 NCK1 NME1 OGG1 PA2G4 PRKN SERPINF1 PEG3 PGD PPP2R1B PTPA
PRKAA1 PRKAA2 MAPK8 PSG2 PSMA1 RAB5A RAF1 RALA RB1 RFC4 ROCK1 ROS1 RPE65 RRAS S100A9 ATXN1 SERPINB3 SERPINB4 SDC1 SFRP1 SLC5A5 SLC6A8 SOX4 STAT1 STC1
STIM1 AURKA TCF4 TCF7L2 TGFBR1 TGFBR2 TIMP3 SEC62 TLR3 TNFRSF1B NR2C2 TRAF6 TWIST1 UBE2B UVRAG VHL WNT10B WNT11 XIST XRCC2 YY1 ZIC2 MZF1 PRDM2 PAX8
IL1R2 AIMP2 TFPI2 FOSL1 ARID1A PPM1D API5 STC2 USO1 BECN1 TNFRSF11A TNFRSF10C NRP1 GGH TSC22D1 NR1I2 IER3 TIMELESS MBD2 MTA1 PTTG1 CD83 RECQL4 GRAP2 ABCG2
QKI AIM2 ROCK2 GDF15 BAG3 APOBEC3B MDC1 KEAP1 MELK HS3ST2 HDAC6 KIF20A BCAP31 TRIM28 CTDSPL MSLN NDRG1 RACK1 TACC3 NXF1 AGR2 AHSA1 TRIM3 PDPN SPINT2
KHDRBS1 KLF1 PPP1R13L PGRMC1 BLCAP BTG3 CKAP4 COPS6 IL24 WIF1 TBC1D9 USP22 SASH1 DICER1 SIRT3 TRIM29 TNFAIP8 POU2F3 RNF19A POLDIP2 DGCR5 FBXL5 GREM1 DKK3 IL37
HTRA2 UHRF1 NOP53 IER5 GOLM1 WT1-AS NOL7 IL23A WWOX DCUN1D1 SYTL2 HCFC1R1 SLC52A1 RIF1 FBXW7 MCM10 KDM3A MYDGF AKIP1 PBXIP1 SLC46A2 ZNF350 SOX17 AKTIP TBL1XR1
TET1 PPP1R2C AKNA HAVCR2 SNHG12 TSLP FOXQ1 TP53INP1 CTHRC1 MSI2 TIPE1 ZEB1-AS1 CASC2 IFNL3 DLX6-AS1 LINC01193 CYCSP38 KMT5A TUSC8 LINC00511 HAGLR MIR100 MIR106B MIR10B MIR127
MIR137 MIR150 MIR152 MIR187 MIR196A1 MIR199B MIR200A MIR204 MIR224 MIR25 MIR26B MIR29B1 MIR29B2 MIR30A MIR331 MIR335 MIR338 MIR381 MIR383 MIR425 MIR429 MIR485 MIR491 MIR146B MIR193B
MIR499A MIR503 MIR505 MIR484 MIR486-1 MIR205HG MIR411 MIR574 MIR590 MIR605 SNHG4 HULC OIP5-AS1 TDRG1 MIR758 MIR454 MIR374B MIR543 MIR944 ZNF667-AS1 CD24 MIR2861 MIR466 LUCAT1 LINC00958
TTN-AS1 CCAT1 SNHG16 SOX21-AS1 TMPOP2 SNHG14 CCEPR ABCA4 ABL1 ACVR1 ADAM10 ADAR ADM AGER NR0B1 AIF1 AKT2 ALK ALPI ANXA2 ANXA6 APC APEH BIRC2 BIRC3
APOB AQP8 AQP1 ARF1 RHOB ARHGAP1 PHOX2A ASTN1 ATIC ATP7A ATR BAG1 BAX BCHE BCL2A1 BCL2L2 BCYRN1 BDKRB2 BHMT BMP7 BNIP3 FOXL2 BRCA2 VPS51 CA11
CASP7 CAV1 RUNX2 CCNA2 CD80 CD38 ENTPD1 CD53 CD68 ADGRE5 CDC6 CDC20 CDC25A CDC25C CDK2 CDK7 CDK9 CDX1 CEACAM5 CEBPA CEACAM3 CEACAM7 RCC1 CHRNA4 CKB
CKS2 CLU CCR6 KLF6 SLC31A1 COX8A CPE CPOX CREM CRH CRIP1 CRYZ CSF1 CSF1R CSN2 CSRP1 CTAG1B CCN2 CTSB CTSG CTSL CTSS CYBA CYBB CYP1B1
CYP19A1 DAP BRINP1 DCK DCN ACE GADD45A DDT DDX5 DHX9 DEFB4A DLX1 DPH1 HBEGF DUSP3 DVL1 E2F3 TYMP ECM1 EFNA2 EGR2 EIF4A1 ELF1 ENG EPAS1
STOM EPHB6 EPHX1 EPO EPS8 NR2F6 ERBB4 ERCC4 ESRRA ETS1 FABP4 FABP5 FANCA FANCC FANCF FBP1 FHL2 FOXG1 FOXF2 FOXD1 FOXO3 FLG FLT1 FLT3LG FLT4
FRA11A FRK FRZB FSHR FTH1P3 XRCC6 GAPDH KAT2A GCNT2 GFI1 GPC3 GLB1 GLI2 GNA12 GNAO1 GOT1 SFN GPX2 GPX3 GRB7 NR3C1 PDIA3 GSN GSTM3 HCFC1
HDAC2 HGFAC HIC1 HLA-C MNX1 HLA-DQB2 HLA-E HMGB2 HMGB3 HMMR HMOX1 NR4A1 FOXA1 FOXA2 HNRNPA1 HNRNPA2B1 HOXA5 HOXA11 HOXA13 HOXB2 HOXB7 HOXB8 HOXC6 HOXC8 HOXC10
HOXD@ HOXD9 HP HPGD AGFG1 HSF1 HSPB1 HSPB2 HSP90AA1 IAPP ID1 ID4 IFNA17 IFNB1 IGF2R IL1R1 IL1RAP IL4R IL6R IL7R IL16 CXCL10 IRF3 IRF6 ITGA2B
ITGA4 ITGA5 ITGAV STT3A ITPR3 JAK3 KCNA1 KCNK3 KISS1 KLK1 KPNB1 KRT13 KRT14 L1CAM LAMB3 LDHA LEP LGALS7 LIF LIG1 LIPA LNPEP LOX LOXL2 CYP4F3
LTBP3 LYN MAP2 MBNL1 MCM5 MCM7 MDM4 MECP2 MEF2D MAP3K3 MAP3K5 MEN1 MEST MELTF SCGB2A2 MICB MKI67 MAP3K11 MMP11 MPG MYO1B MSH2 MST1 MSX1 MSX2
MMUT MYL5 MYOD1 NBN NDUFB8 NDUFS6 NELL1 NEUROD1 NFATC1 NFKBIA TONSL NKX6-1 NNMT NOS1 NOTCH3 CCN3 NPAT NPM1 NPTX1 YBX1 OCA2 P2RX7 REG3A PAX2 PAX3
PBX3 PC PDK1 PECAM1 PLA2G4A PLG PLK1 PLOD2 PLSCR1 PLXNB1 PML POLR2E POU2F1 POU3F3 POU4F1 POU5F1B PPARA PPBP PPIA PPP1R1A PPP3CA PRKAB1 PRKCD MAPK6 MAPK10
MAP2K3 MAP2K7 PRLR LGMN MASP1 KLK10 PSEN1 PSG5 PSMA7 PSMB4 PSMB8 PSMB9 PSMB10 PSMD2 PSMD4 PTBP1 PTCH1 PTGER3 PTGS1 PTK2 PTK6 PTK7 PTN PTPN6 PTPN9
PTPN11 PTPN13 PTPN14 PTX3 PXN RAD21 RAD51B MOK RAD52 RAP1A RAP2B PLAAT4 RASA1 RASGRF1 RBBP6 RBL1 RBP1 REN REV3L RNASE3 RNASE4 RNASEL RPS6KB1 RPS12 RPS19
S100A1 S100A4 S100A7 S100A11 S100B SATB1 SCN1A SCN8A CCL16 CCL19 CCL22 CXCL6 SDHA MAP2K4 SFRP2 SFRP4 SRSF1 SGK1 ST3GAL3 SIM1 SLC1A5 SLC6A6 SNAI2 HLTF SMARCA4
SMN1 SMN2 SMS SNAI1 SNCB SNCG FSCN1 SOAT1 SOX11 SPARC SRF SSRP1 STAT2 STAT5A STAT5B STAT6 SYK MAP3K7 TAPBP TAT TBP HNF1A TCF7 TRBV20OR9-2 TDO2
TERF2 TFRC THBD THBS1 THBS4 THOP1 KLF10 TIAM1 TIMP1 TM7SF2 TNFAIP2 TOP1 CRISP2 TRAF3 TRIO TSG101 TTR TUFT1 TYMS UBB UBE2E2 UGCG NR1H2 VCP VDR
WEE1 WNT2 WNT5A WNT6 WNT7A WNT2B XPNPEP2 XPO1 XRCC5 YWHAZ ZNF84 USP7 DEK SLC39A7 SEM1 PSCA MFAP5 KMT2D TCL1A MIA NCOA3 NRIP1 SMC1A AXIN1 BAP1
CDC7 FZD4 FZD7 SOX14 SPARCL1 TAGLN2 NR0B2 UTF1 RECK GEMIN2 PIK3R3 IFITM1 PDLIM4 RUVBL1 EIF4EBP3 AKR1C3 NUMB EIF3F SRSF9 B4GALT3 ABCC3 NOL4 URI1 RIPK1 TNFSF14
TNFSF9 ADAM9 RAB11A TNFRSF6B SNAP23 TNFRSF10D TRIM24 IL18R1 BANF1 INPP4B NRP2 CFLAR CCN4 PROM1 AKAP4 ASAP2 ARHGEF7 SPHK1 BCL10 MBD4 P4HA2 RPS6KA4 HSPB3 LIMD1 SEMA5A
SPAG9 CLDN1 LATS1 AIFM1 ATG12 EXO1 SCAF11 LPAR2 MTA2 UBE2L6 PDLIM7 STK17A SOCS6 TRIP4 CD163 NHERF2 SLIT2 PLAA COX5A MAP4K4 TBPL1 ISG15 PPIP5K1 KDM4A NUP93
DCAF1 KMT2B RASSF2 RBM19 MFN2 SLC12A6 SCO2 ZBTB33 BCL2L11 FRAT1 PARP2 ABCF2 EBI3 WASF2 RBM5 SPRY1 SPRY2 ABCC4 LILRB2 PAK4 DLEU1 B3GNT3 TUBA1B SYCP2 PIAS3
NDC80 BASP1 PRMT5 CFDP1 GPNMB CLEC10A HOXB13 ENOX2 SEMA4D SEMA3C KAT5 NEBL ATG7 RNASEH2A LAMTOR5 TXNIP POSTN IGF2BP1 CTCF POLD3 MASP2 GIPC1 NES PLK2 SRSF10
ZNF268 SEPTIN9 HCP5 MRPS30 LYVE1 PAPOLA PRDX3 PRSS21 CCNI METAP2 TMSB15A TENT4A PRDM5 CEP43 KLK8 RASSF8 ZHX1 PDAP1 TUSC2 MGLL DNAJC8 MLXIP CARD8 SIRT2 KIN
NT5C2 KDM2A CEP131 SMC5 ARL6IP1 RRS1 FBXW11 PUM2 SF3B1 ICMT BRD4 CBX7 SUZ12 SRRM2 ZNF281 MAPK8IP2 LPAR3 CASP14 FAM215A SH3BP1 LDOC1 SNHG1 KIF4A SLC39A6 BRMS1
PART1 LETMD1 TIPARP CHTOP SZRD1 PRPF31 PTTG3P CNNM3 LAMP3 FOXP1 BBC3 AGO2 SALL3 AHDC1 RBMS3 UBE2S REM1 RGCC ATAD2 MYLIP BRD7 PRSS50 DNMT3L ERO1A EFEMP2
ADGRE2 KCNIP1 RRM2B SYCP3 GEMIN4 ASAP1 ASCC1 NDUFA13 MLXIPL ANGPTL4 ING4 NUSAP1 MARCHF2 RXFP3 TLR8 ZBTB7A RHCG SFMBT1 TRIAP1 NCKIPSD SIRT7 RAB14 KLF13 RTRAF GINS2
CMPK1 ERAP1 ATP8A2 GALNT7 SPA17 RIPK4 WNT4 DLL4 INO80 RAB39A TRIM44 AHI1 TRPM7 APTX ESRP1 DPP8 ST7L PINX1 MARCHF1 ANKRD40CL PID1 FKBP14 ARHGAP17 FANCL CDCA8
MTPAP CEP55 GOLPH3L TRIM62 VPS53 LARP6 ZNF331 YOD1 OTUD5 NLRP2 ZNF692 URGCP NBPF1 CHFR CCAR1 EXOC1 MBD5 HDAC8 DEFB103B PRMT8 EIF5A2 PNO1 SMYD2 MEPE ATXN7L3
ACKR3 AKR1B10 PLAAT1 PAK5 SALL4 GFOD3P CBX8 NDRG2 REXO1 GATAD2B MIB1 ARRDC3 PCDH10 MRTFA NCOA5 LZTR1 JAM2 AFAP1 APOBEC3G HPSE2 CELF6 PCGEM1 LHPP SEMA4A ROBO3
RHBDF1 ZMAT3 ARAP3 MARCHF7 RHPN1-AS1 CENPM FTO BRCC3 FSD1 HMBOX1 NDNF RHBDF2 ZNF671 NANOG GRHL2 LRRC8E ASRGL1 RNF34 ITPKC COASY ITIH5 CLPTM1L YIPF5 SPRY4 ST6GALNAC5
SHARPIN EMC6 CCDC3 SESN2 CALN1 JAM3 LONP2 FSD1L MAGT1 MINDY4 RPAIN ELOF1 MAK16 SPZ1 CCDC54 AFAP1-AS1 LINC00467 FOXD2-AS1 ADO ATAD1 RITA1 AJUBA SNHG7 KLC4 IL33
CCDC34 WDR20 FOXP2 CYTOR NACC1 SLC52A3 TMEM54 ANIB1 LRG1 ZG16B CYB5D2 OSCP1 CMPK2 ZFP42 PIP5KL1 FUNDC1 DEFB104A PIWIL4 OR2AG1 LINC00052 ILF3-DT ZNF582 AMOTL1 FEZF1-AS1 ADAMTS18
PRSS55 HIPK1 MTLN MED19 LTO1 MARCHF8 SKA3 LINC00518 HOXA11-AS CTAG1A MSRB3 MIR9-3HG IS1 SBF2-AS1 H19 GATC HNF1A-AS1 ZSCAN1 LYPD5 LINC01305 PNPLA1 SACK1H TMSB15B TRIM59 ZAR1
MYPOP STING1 LHFPL4 FEZF1 CSAG3 ST20 BCAR4 TOB1-AS1 CASC15 RASA4CP MIRLET7B MIRLET7D MIR106A MIR122 MIR124-1 MIR130B MIR134 MIR141 MIR181A2 MIR186 MIR192 MIR197 MIR200C MIR210 MIR212
MIR215 MIR217 MIR218-2 MIR223 MIR26A1 MIR296 MIR299 MIR301A MIR302A MIR30D MIR30E MIR32 MIR320A MIR7-3 MIR96 MIR99A MIR99B DEFB103A LHX8 ZFAS1 MIR135B MIR148B MIR324 MIR328 MIR330
MIR340 MIR346 MIR367 MIR376C MIR370 MIR372 MIR373 MIR196B MIR377 MIR379 BDNF-AS DEFB104B MIR449A MIR362 MIR20B MIR409 MIR202 MIR492 MIR432 MIR498 MIR519D MIR522 MIR501 MIR502 CERNA2
LINC01128 LINC02604 MNX1-AS1 NORAD LINC00273 LGALS7B PAX8-AS1 SNHG20 MIR421 MIR449B MIR573 MIR600 MIR613 MIR618 MIR620 MIR625 MIR630 MIR638 MIR641 MIR655 MAFIP DNLZ STXBP5-AS1 SYS1-DBNDD2 MIR802
SNORD111B VTRNA2-1 MIR744 MIR877 MIR665 MIR216B MIR874 MIR889 TMPO-AS1 CALML3-AS1 TRAP TPT1-AS1 CASC11 TMEM238L DEFB4B MIR1284 MIR1246 MIR1297 MIR1266 MIR664A MIR1202 MIR4262 LINC00673 MIR374C MIR3941
MIR3666 LINC01133 GAS5-AS1 DSCAM-AS1 OCLN PCAT6 CASP12 GIHCG DLG1-AS1 MIR4636 MIR4784 MIR4778 MIR4429 SPRY4-IT1 NNT-AS1 PCAT1 FALEC PTCSC3 PANDAR NPTN-IT1 CCAT2 CASC9 LINC01535 EPIST PCBP2-OT1
MIR6852 MIR6857 MIR8075 MIR6893 GHET1 CSAG2 IRAIN DDN-AS1 LINP1 GPC3-AS1 LOC112543491 LNCRNA-ATB H3P40

Disease: Malignant tumor of cervix
UMLS: C0007847
